PMC6277854 F2
Homo sapiens, Enrichr library PFOCR Pathways 2023

Study: PMC6277854
Set type: genes read from a pathway figure of a published paper
Resource: https://pfocr.wikipathways.org/

Genes (11):
BTK, BAX, SYK, MYC, JUN, BCR, CXCR4, MMP9, BAD, LRP6, ATF2
